# maturity-onset diabetes of the young type 3

Organism: Mus musculus
Source: Rat Genome Database disease ontology annotations
Evidence codes: IAGP association of genotype and phenotype; ISO sequence orthology

A maturity-onset diabetes of the young that has material basis in mutation in the HNF1A gene on chromosome 12q24.31.

Genes annotated directly (4):
- Gck (glucokinase): ISO from ClinVar PMID:10525657
- Hnf1a (HNF1 homeobox A): IAGP from MouseDO; ISO from OMIM; ISO from ClinVar PMID:10027593; 1 more
- Hnf4a (hepatic nuclear factor 4, alpha): ISO from ClinVar PMID:25741868
- Kcnj11 (potassium inwardly rectifying channel, subfamily J, member 11): ISO from ClinVar PMID:25741868

Identifier: DOID:0111102
Synonyms: MODY3; MODY, Type 3
Parent terms: is a maturity-onset diabetes of the young
